Organism: Homo sapiens
Source: Alliance of Genome Resources disease annotations
Evidence codes: IAGP association of genotype and phenotype

Associated genes (1):
- STK33 (serine/threonine kinase 33): implicated, IAGP

Disease: spermatogenic failure 93
A spermatogenic failure characterized by nonosbtructive azoospermia or multiple morphologic abnormalities of the sperm flagella and markedly reduced progressive sperm motility that has material basis in homozygous mutation in the STK33 gene on chromosome 11p15.4.
Identifier: DOID:0070592
Synonyms: SPGF93
Parent terms: is a autosomal recessive disease; is a spermatogenic failure
